GO0003727 single stranded rna binding
Mus musculus, miEAA, miRWalk GO mature

microRNAs (12):
mmu-miR-340-5p, mmu-miR-301b-3p, mmu-miR-425-5p, mmu-miR-181b-5p, mmu-miR-124-3p, mmu-miR-362-5p, mmu-miR-758-3p, mmu-miR-125a-5p, mmu-miR-26a-5p, mmu-let-7b-5p, mmu-miR-15a-5p, mmu-miR-181a-5p
